MUD1
Saccharomyces cerevisiae, YeastEnrichr library PPI Hubs BioGRID 2018

Set type: interaction partners of the named gene

Genes (78):
- SMB1 (mRNA splicing protein SMB1)
- AAR2 (U5 snRNP complex subunit AAR2)
- ECM16 (ATP-dependent RNA helicase ECM16)
- PBP1 (Pbp1p)
- PRP39 (Prp39p)
- BRR1 (Brr1p)
- XRN1 (chromatin-binding exonuclease XRN1)
- HSH155 (U2 snRNP complex subunit HSH155)
- LHP1 (tRNA maturation protein LHP1)
- CDC33 (translation initiation factor eIF4E)
- CBF5 (pseudouridine synthase CBF5)
- LEA1 (U2 snRNP complex subunit LEA1)
- SNU71 (Snu71p)
- MUD1 (Mud1p)
- LSM12 (Lsm12p)
- FOB1 (replication fork barrier binding protein FOB1)
- IMD3 (IMP dehydrogenase IMD3)
- SNU56 (Snu56p)
- PPZ1 (salt homeostasis regulator)
- YHC1 (Yhc1p)
- PRP45 (mRNA splicing protein PRP45)
- UBP3 (mRNA-binding ubiquitin-specific protease UBP3)
- NOP1 (rRNA methyltransferase NOP1)
- CST6 (Cst6p)
- PTA1 (RNA-processing protein PTA1)
- SWI3 (Swi3p)
- PRP42 (mRNA splicing protein PRP42)
- BRR2 (ATP-dependent RNA helicase BRR2)
- MSL5 (mRNA splicing protein MSL5)
- PRP19 (E3 ubiquitin-protein ligase PRP19)
- RPB3 (DNA-directed RNA polymerase II core subunit RPB3)
- JJJ1 (Jjj1p)
- CBC2 (nuclear cap-binding protein subunit CBC2)
- LUC7 (Luc7p)
- SHE2 (She2p)
- SHE3 (She3p)
- MYO4 (myosin 4)
- TIF4631 (translation initiation factor eIF4G)
- NAF1 (RNA-binding snoRNP assembly protein)
- HSH49 (U2 snRNP complex subunit HSH49)
- TIF4632 (translation initiation factor eIF4G)
- PRP40 (snoRNA-splicing protein PRP40)
- SMX3 (mRNA splicing protein SMX3)
- SMD2 (mRNA splicing protein SMD2)
- SMD1 (mRNA splicing protein SMD1)
- PAB1 (polyadenylate-binding protein)
- MUD2 (Mud2p)
- NAM7 (ATP-dependent RNA helicase NAM7)
- SME1 (mRNA splicing protein SME1)
- PUF3 (mRNA-binding protein PUF3)
- CUS1 (U2 snRNP complex subunit CUS1)
- PRP6 (U4/U6-U5 snRNP complex subunit PRP6)
- SNU114 (U5 snRNP GTPase SNU114)
- RSE1 (U2 snRNP complex subunit RSE1)
- SWT21 (Swt21p)
- RRP3 (RNA-dependent ATPase RRP3)
- SMD3 (mRNA splicing protein SMD3)
- SRP1 (karyopherin alpha)
- YRA1 (RNA-binding protein YRA1)
- PUF2 (Puf2p)
- CRM1 (exportin CRM1)
- BRE5 (Bre5p)
- PAT1 (deadenylation-dependent mRNA-decapping factor PAT1)
- SET2 (histone methyltransferase SET2)
- SNU66 (U4/U6-U5 snRNP complex subunit SNU66)
- PRP31 (U4/U6-U5 snRNP complex subunit PRP31)
- PRP9 (SF3a splicing factor complex subunit PRP9)
- HEK2 (Hek2p)
- STO1 (Sto1p)
- NPL3 (mRNA-binding protein NPL3)
- EBS1 (Ebs1p)
- DED1 (DEAD-box ATP-dependent RNA helicase DED1)
- FPR4 (peptidylprolyl isomerase FPR4)
- SNP1 (U1 snRNP complex subunit SNP1)
- SMX2 (mRNA splicing protein SMX2)
- NAM8 (Nam8p)
- PRP8 (U4/U6-U5 snRNP complex subunit PRP8)
- KAP95 (karyopherin beta)
